Structure: VD13
Species: Caenorhabditis elegans
Database: WormBase anatomy annotations
Description: Ventral cord motor neuron, innervates ventral body muscles, probably reciprocal inhibitor
Identifier: WBbt:0004585
Parent terms: is a VD neuron; is a preanal ganglion neuron

Genes expressed here (15):
- unc-55 (Nuclear hormone receptor unc-55): WBPaper00041941
- npr-1 (Neuropeptide receptor npr-1): WBPaper00005157
- unc-30 (Homeobox domain-containing protein;Homeobox protein unc-30): WBPaper00060123 | enriched, WBPaper00061651
- ced-10 (Ras-related protein ced-10): WBPaper00005004
- flp-3 (TPLGTMRF-amide): WBPaper00060815
- ina-1 (Integrin alpha ina-1): WBPaper00057276
- unc-46 (Lysosome-associated membrane glycoprotein 5): WBPaper00050266; WBPaper00060815 | enriched, WBPaper00061651
- dkf-1 (Serine/threonine-protein kinase dkf-1): WBPaper00027322
- sng-1 (Synaptogyrin homolog 1): WBPaper00039786
- unc-47 (Vesicular GABA transporter): WBPaper00002911; WBPaper00003619; WBPaper00050266 | enriched, WBPaper00061651
- dop-3 (Dopamine receptor 3): WBPaper00060815
- unc-25 (Glutamate decarboxylase;Glutamate decarboxylase 1): WBPaper00003350; WBPaper00003619; WBPaper00050266; 1 more | enriched, WBPaper00061651
- kin-20 (Casein kinase I isoform delta): WBPaper00059048
- lin-41 (Protein lin-41): WBPaper00061922
- egl-5 (Homeobox protein egl-5): WBPaper00060123; WBPaper00062521

Genes expressed here: WBPaper00060123 (18):
alr-1, ceh-100, ceh-18, ceh-21, ceh-30, ceh-38, ceh-39, ceh-41, ceh-44, ceh-48, ceh-58, ceh-74, ceh-82, ceh-88, ceh-89, dve-1, nsy-7, zag-1

Genes expressed here: enriched, WBPaper00061651 (70):
aat-3, C06E7.2, C46C2.2, cah-2, cebp-1, chdp-1, cle-1, ctc-2, ctc-3, D1079.1, E04F6.10, ears-1, eat-6, F14B8.5, F21D12.3, F28E10.1, F46A8.13, F54E12.2, F58F9.1, flp-15, glna-3, H14E04.3, hsp-70, ida-1, ilys-4,
kcc-2, lntl-1, M04F3.4, mab-9, madd-4, mua-3, nac-3, nlp-15, nlp-78, nssp-12, nssp-19, nssp-7, oig-1, pck-1, pfn-1, R05D7.3, rilp-1, rskn-1, smvt-1, snb-1, spi-4, T05H10.1, T13A10.2, T20B3.14, tent-5,
tpan-1, tsp-7, ttr-39, twk-43, twk-46, ubq-1, unc-115, unc-18, unc-70, unc-76, W07E11.1, Y43F8B.2, Y53F4B.45, Y54E2A.10, Y64G10A.7, Y67D8C.9, zip-2, ZK121.2, ZK380.6, ZK54.3
